Relations of Homo sapiens NXF3 in MSigDB transcription factor motif sets, through Pathway Commons

NXF3 has its expression controlled by FOXD3; FOXO4; ZEB1.